# ZNF214

Organism: Homo sapiens
Source: Harmonizome dataset JASPAR Predicted Human Transcription Factor Targets 2025
Set type: transcription factor
Association: target gene-transcription factor associations predicted using known transcription factor binding site motifs
Measurement: association by computational motif search

zinc finger protein 214.  (NCBI Entrez Gene Database, 7761)

Genes (2500):
H4C15, HRC, NDRG1, SETSIP, SLC39A13-AS1, ZNF846, OSBPL2, DEFB104A, CERS6, H3C7, DDX3Y, OR4F17, SLC18A1, NLRP2B, CACNG5, ROBO4, RGS18, TEX11, DAOA, PNMA8C, PNKD, PPIG, LILRA1, ACSBG1, CCDC152,
RIMBP2, IFNA14, SLC23A1, IFNA6, MRGPRX2, HSFX2, FKBP14, DNAJB7, IFNA4, IFNA21, KLF18, TBX10, IFNA16, HSFY2, NXF1, SSBP1, UGT2B10, RNASE12, UBXN11, CD52, EXO1, MRPS34, TNFAIP3, OR1J4, CCDC34,
RHOD, PAPPA2, ITPRID1, ESCO2, CHMP7, TRIM39, GPX8, ATP5PB, GLYAT, BRD3OS, STRADB, MICOS10, FCRLB, OR5H15, RAC2, DDX11, CDRT15, BUB1B-PAK6, SULT1C3, LZTS1, ARL17B, H2BK1, EGFL7, NSFL1C, FAM133A,
FOXD4L5, MVB12A, BST2, PATJ, IFNA13, KLF17, UGT1A8, LMOD3, CD300E, SPMAP2, ARRDC4, SELENOP, IFNA7, IFNA10, EYS, PLEKHO2, RSL24D1, IFNA17, PCDHA12, MLH3, PRPS1L1, ITGA4, TPP2, IL12B, SLC44A5,
MIOX, PPP3R2, HDGF, HEATR1, SNX11, TOX4, LRRC39, RBPJ, CABP5, TMEM260, OR9Q1, CLCF1, CILK1, RANBP6, OR4D11, GK3, BTG4, POLR1A, HDX, GHRH, KCNE1, PCDH18, DMRTB1, FNDC7, GK2,
HSBP1, MYF6, PCDHB16, IPO4, NOL6, LRIG2, MCCC1, CX3CR1, CDKL3, TRIM6-TRIM34, MRPL37, COMMD6, INO80B, NPB, EDA2R, IL17F, TEX47, LDB2, DDOST, PRRG4, FMOD, PRR19, CCDC182, TMCC2, PLD4,
CRIPTO3, SRGAP2, CBY3, SPACA7, FAM170A, C1D, ENDOG, OR8S1, MDFI, CD300LF, FNDC8, FZD6, PSMD6, SPDEF, AADACL2, HECA, SPNS1, PCP2, GIMAP2, IL37, UNC13D, PAPLN, INTS5, SHC4, GLMN,
CHGA, POLR3G, ZFP37, OR10A4, RNF138, ENPP7, GABRA2, NDUFB6, GUCA1ANB-GUCA1A, ZNF24, PDE6C, STMND1, ADGRF4, UMODL1, NECTIN4, CCR1, CIART, SPINK14, CFAP107, OR5AR1, OR8J1, AKAP4, SLC2A9, GSK3A, CNDP2,
PARVB, CCDC8, LRRN3, GFAP, PRR23D2, KRTAP19-3, MRPS33, NTM, SCML1, ZNF679, AQP9, CARD16, AMER2, IFNG, BANF2, FARSA, JHY, NDUFC2, CCDC136, ZNF512, PROK2, GCC1, TRIM49D2, SPAG11A, FAM24B,
TSPAN32, MOCOS, SOAT1, SELENOM, CLCA1, TRAPPC13, SHLD3, NDUFA2, HEATR4, MSGN1, IFNA5, ZNF385C, IFNA2, OR5H14, TINAGL1, PBOV1, GPR65, INHBC, PTPN7, ASIC3, KCNA2, SMIM12, RYBP, LRRC2, UCHL1,
RPL31, PRSS58, EFCAB8, OTOR, GARIN6, HLA-DQB2, NLRP11, RCBTB1, DNASE1L2, PTGFR, BLOC1S4, PLAAT1, COL3A1, LRRFIP2, SMR3B, RBMS3, KRT14, GPR174, CLEC4C, ANKRD42-DT, TLNRD1, PNMA8B, SCLY, STOML1, KCNA10,
CPHXL, ASGR2, PHC1, ITM2C, CTBS, ASDURF, LRRC69, SPART, OTOG, CLDN24, PLAC8, SMIM18, CLN5, ZP4, PTRH1, GHR, ZNF784, APOA4, RAB33B, MECR, PTPN2, CFAP141, DGKB, TERB1, CFI,
CFAP418, NIF3L1, SLC22A13, TET1, UBXN10, CX3CL1, CST9L, OR52A5, ITGBL1, SELENOK, PIK3C2G, MS4A8, FKBP2, GCA, INSL6, SLX1A, SLX1B, RNFT1-DT, PBXIP1, MBD3L2B, SAA2, MBD3L4, HYCC2, OR4K13, S100G,
IRAG2, PLCD4, DCAF8L2, CPAMD8, MAP7D3, OR5H1, METTL2B, PRSS16, PTPRB, NRAS, PTDSS1, MTERF3, OR2M5, UQCC1, PTPRU, FTCD, POGK, ANKEF1, OR4X2, ATF7IP, TAF1C, SLC11A2, ARHGEF9, CDRT4, USP29,
LRRC63, IL33R, IL18R1, FBF1, GNL3, IBTK, FIBIN, USP33, SENP5, KDM4F, OR51G2, LGALS7B, WFDC10B, MPP3, TMEM168, CBR3, OR8U1, H2BC9, HIGD1B, RBM14-RBM4, EPHA2, WFDC2, REXO5, DTD1, SLC38A1,
FAM236A, OR4X1, ADAMDEC1, UGT2B28, UCHL3, CELA1, HLA-DQA2, DCAF4L1, FDX1, CFHR3, KRT76, DNAH10, H2BC4, PRDM2, ENAM, FGF13, BCS1L, MYOZ3, BPY2C, HNRNPC, STXBP3, HSFX3, OR12D1, IFI27L2, UBE2B,
L3MBTL1, ADORA3, TMT1B, ACER2, RGS4, PRB2, RNF20, PGAP4, SNRPB, ZC3H7B, CA5B, CHRNB4, PTPDC1, CRLF2, NEO1, ENPP4, ZMYM6, GPRC5D, TCF23, DNASE1L3, TM9SF4, MEAF6, ARHGAP11A, DNPEP, PTCD3,
CIDEC, ADAMTSL3, CCL14, ZNF518A, NBPF4, ISG20L2, METTL25B, KDSR-DT, PTPRC, GPR19, MPZL3, ATP2B4, PMP2, MMP24, HTR1E, ZBED1, DYNLT5, KRTAP22-1, KCNJ14, ERCC3, GRAMD1B, TCEANC, KDM3A, PREX2, FSCB,
PYHIN1, PHGDH, CCDC47, RPL39, EPHX2, KDELR2, NPRL2, BOLA2B, KLK6, ZSCAN23, FABP7, CLK4, PHLPP1, TPD52, CNBD1, GUCY1A1, PTTG2, SLCO1B1, SPDYE8, POU2F3, PCDHB2, ANKS4B, TMEM247, PGBD2, MCM7,
TASP1, STK33, OIT3, GPR4, ZNF280B, FAM170B, RFC5, TTYH1, SPRR2E, EIF1AY, MKLN1, PABPC1L2A, DCX, RSPH4A, DMTF1, KRT4, SMOC2, ZBTB41, ZBTB26, ANO2, TMIGD3, SCN4A, TMEM147, MRPL30, PDILT,
INSL5, MYH8, TYRP1, RIPOR1, DTWD1, FAM227B, APLP2, KRTAP1-4, ELF3, SLC10A2, LOC107987479, GYG2, SLC9D1, LITAF, NCOA3, MEF2A, INTS7, DTL, PAPSS1, S100P, SRP14, MYCBP2, NRDE2, GRHPR, ZNF184,
RPL34, ASPRV1, GALNT17, WNT16, MSR1, MYH1, TRPA1, GADD45B, OLA1, PLEKHG1, TRAF3IP2, ATOSB, CCDC82, SATL1, ZNF711, OR10J4, MYBPC3, KRTAP19-2, SIN3B, SCOC, RORB, MINDY4, TUBA3E, ZNF322, IMPG1,
IFIH1, OR6B2, LINC02610, SLC6A17, NANOS1, UPRT, PROC, NPIPA8, LIN9, FANCI, CXCL8, SF3B4, EIF2S3B, OR4C13, PIH1D2, NKAPD1, TSPYL4, DSE, GPR34, SLC44A3, SLC36A1, TANK, DEFB116, SUMF2, ALDH1A2,
DDR1, ABCC5, LYRM7, PHEX, PLSCR2, OR6C74, PALS2, SYNDIG1, VPS33B, LLGL1, CYP3A7-CYP3A51P, ACOD1, BMP10, LAPTM4A, FTL, IL18RAP, NGRN, MED27, UBD, INTS4, ZNF662, TAF11L7, HINT1, TP53I3, MYRFL,
ZNF77, GAL3ST3, IL36R, TMEM132E, HOXC5, MIA3, NPIPB6, MYCT1, UGT2B11, TRIM29, KANSL1, MGME1, PBX4, VWA2, OR7G2, TMPRSS11A, SIGLEC10, PPP2R1B, RHOC, GOLGA8B, MOGAT1, MYCBP, CBY2, GALNT5, RMDN2,
KRT28, SLC34A2, FUT7, AVIL, LIPE, SNCA, EED, ING3, NT5C1B-RDH14, CUZD1, CCDC91, H2BC6, TMEM239, CST3, SMAD1, SCO1, TEX29, STH, CAMSAP2, FYB1, FOXD4, FOXD4L6, FBXW10, GPRASP1, OR4M2B,
HJV, CNTNAP3, HLA-A, LYZL4, TMEM125, COASY, TRIM42, DMBT1, CCDC70, RBP1, SMC4, EVA1A, GLYATL3, SLC39A8, OR5H6, RAD51D, CHI3L1, HTATSF1, THRSP, RNASE1, CPNE3, ZSCAN32, CBR1, TAF9B, ZNF518B,
TMEM176B, KCNK4, S100B, GPR75, PLAC8L1, NCAPG, PRODH2, H2AC21, BTN3A2, IZUMO3, GTSF1L, PACRG, TRUB1, TMPRSS4, MAPKAPK2, TOR3A, CRISP3, LTA4H, GPR162, FANCF, HLA-DOB, MROH7, MSH3, ARMC10, TBP,
DCLRE1A, NHLRC2, PIGT, TG, LNCOG, SPDYE14, CIPC, TRIM2, POLG2, RPL29, GMNN, FCN1, OTUD6B, SCN11A, WDR48, POLR2J3, GPHRA, CFAP126, VNN1, GAPT, EEF1E1, SMIM9, BICDL1, ARPC4-TTLL3, BTNL3,
CCL18, OR2T6, PLGLB2, DEFB4B, GOLGA6L24, GOLGA6L26, STK17A, SLFN14, PPP4R3C, PRAMEF19, PRAMEF18, NOD1, CCDC97, GULP1, RPLP2, ARHGAP9, IL1RAP, RNPC3, ELOVL3, CCDC17, HABP2, RCBTB2, UQCRC2, HLA-DRB1, HLA-DRB5,
HOPX, PTGDR2, MED20, LYN, CTBP1, MS4A6E, SLC35G4, GOLGA6L6, SPZ1, TVP23A, DUSP28, FPR1, GLB1L3, SLC25A28, CT47B1, AHCYL1, NCOA4, PKD2L1, CABLES1, FIBP, GLCCI1, LYZL6, NXF3, EFCAB12, PML,
SCARA3, SNX19, AKT2, MT1B, CLDN22, RLBP1, EPX, ARHGAP45, RGS22, MMRN1, UBQLN3, GMCL2, ARR3, OR2I1, DMXL1, NLRP4, CD5L, DDI2, HS1BP3, ZNF683, CUBN, TMBIM4, OR4A47, LIPM, SCYGR10,
DSG4, ATG16L1, MILR1, PANX1, ERVFRD-1, GPX7, AGXT, MUCL1, XIRP1, DEFA5, REG4, AIFM3, FANCC, KIFC3, MYCN, KRTAP20-1, GPR15LG, RCCD1, NAT8, GNAI1, POTEA, RTN4R, SPANXA1, TAFA1, ACSM3,
HMGN4, KCNK7, HKDC1, STK16, S100A12, OR1B1, FAHD1, GOLGA6L2, HAO2, HARS1, UGT1A9, KRTAP4-12, SEPTIN9, LZTFL1, CDCA7, ITPRID2, ZNF506, NT5C3B, FAM236C, FAM209B, EFCAB3, SNX4, FMN1, KRT8, GSTCD,
DEFB119, CRYGS, PLK1, NCKAP5, OR51L1, TMEM255B, SNTN, AK4, DYNLT3, TBPL1, CRX, MRPL39, TRPC5OS, MDFIC2, MRPS18A, TUNAR, EIF1, SPATA16, NPHS2, MAP2K1, TIPIN, MSMO1, RBM11, DDX4, ORC5,
PDLIM2, DSCAM, FABP4, KRIT1, ANKIB1, ZNF331, CDX1, OR10D3, CHRNB3, MRPS35, BOD1, GNG10, MARCHF7, MGST3, RNF7, OARD1, IGFBP2, OC90, MCTS2, OR5P3, ACADM, PGCKA1, PRDM13, RPLP1, VCX,
ABCB4, LMOD1, SLC9A4, FMC1-LUC7L2, PCCA, NOLC1, CD1B, RBMXL3, KRCC1, GDF10, IRF2BP1, IL24, TMEM40, ZNF395, MYO18B, CFHR4, KLHL8, MANSC1, YIPF3, PLA2G4A, PGM5, OSTN, MRPL36, CEP120, ANKRD30B,
TNNT1, SH3D19, IGFBP1, UQCRH, BLID, ASPSCR1, ERBB2, ZNF780A, ZC2HC1C, COQ8A, GFRA2, NR4A1AS, TMEFF2, OR2S2, SPAG1, ANGPTL3, NCLN, TROAP, SERPINB4, OR6C2, FAF1, ZYG11A, AGBL5, SPATA19, PCDHB13,
BLTP1, POC1A, SENP8, ZWINT, PABPC1L2B, SFT2D1, DCHS2, HRH4, PRR5-ARHGAP8, CLRN3, PITRM1, FRMPD2, FDXACB1, CDK7, HSH2D, CDK14, FBXO9, PCDHGA6, PTGDS, NTN3, UGT8, AHSG, ZNF660, SEPSECS, CATSPER3,
DKK4, PTHLH, C8A, RBM46, PCDHGC3, HOXD13, SERPINH1, GSTA3, GDAP1, ST6GAL1, MFAP5, PTMS, RTCB, SKOR2, CNOT6, CHORDC1, AGO4, CPA5, SLC35F6, KRTAP12-3, ZMYM1, FOXR2, FGF20, MT3, TMEM131L,
CDX4, ZIM2, PEG3, GOLPH3L, TNS3, HNRNPUL1, FREY1, UBE2L3, PTGER1, CDK19, CLIC6, TMSB4X, PROSER2, AOC2, PRKCH, GOPC, SLC25A4, MPZL1, AAMP, GSDMA, PON2, UVRAG, TNIP3, SPINK9, AWAT2,
FBXO2, OTUB1, COX15, MRPL43, ESPL1, TMEM86A, MAP7D1, GPR156, MAN2A2, AP3M2, CLDN12, ROPN1L, SLC39A12, SELENOT, NECAP1, PHF5A, DNAJB8, TTC5, DDI1, PPIAL4E, PPIAL4D, PPIAL4G, PPIAL4H, LGALS3, LCE1D,
KRTAP23-1, RPP21, OR2L2, SDF2L1, USP50, SCG2, BCL2L12, WDR49, LRRC25, RGPD2, SHBG, HTRA1, SPATA46, HYPK, LCE3B, SEC62, ITIH6, MOK, BNIP1, TTC36, GEMIN6, SRSF7, ATL1, LCE3E, MUC5AC,
RPL27A, VPS53, ANGPTL4, OR9Q2, ADH1B, PNRC1, CSNK2A2IP, MS4A12, ILDR2, MAEL, MS4A4E, SPRR2D, ZPLD1, MYO16, MPP7, AARSD1, TLR7, MATN1, IER2, STX10, LAG3, CEACAM21, SECISBP2, ABCC12, TDO2,
CST5, CPOX, RIOK1, CDC7, INIP, OR4C46, USP7, SNX29, NPIPB2, HBEGF, NES, PPP3CC, SLK, SMPDL3A, RWDD1, DNAJB13, CNOT12, C1QTNF3, DLEC1, KRT31, SBNO2, DNAL4, BLTP2, FGL1, LAMA4,
ARHGEF19, OOSP4B, FAM186A, UBL7, GYPC, USP6, TBC1D28, TRAF3IP3, ZNF407, FGL2, HAVCR1, SPINK1, JADE2, PXK, NXF2, SRL, SNX3, ETS1, RAB40AL, MRAS, CLDN10, DUOX1, POTEB3, DEFB106B, ZNF613,
LLPH, MGARP, PLA2G15, GPX2, IL23R, DEUP1, RXFP2, INTS9, ZNF160, KDM4D, CWC15, SP140, DHX58, KRTAP13-4, ABCD2, AKR1B15, FGF6, MRTFA, ZC3HC1, ABCF3, OR2T5, HTR2A, ARRDC1, DST, TSPAN6,
UBTD2, PCDHB5, CLSTN2, EML2, USP18, DVL2, EIF3J, SPDYA, SAT2, FAH, PF4V1, MAB21L2, TEX51, TIPE3, C1GALT1C1L, FKBPL, RNF167, SLC25A11, LNP1, TOMM70, TAF1L, ZNF782, PLPP6, ZNF80, LCE7A,
FAM184A, FAHD2A, PCDHA7, SPATA3, CFP, KCNA1, IFITM10, PHETA2, MBNL2, GPR108, MITD1, CPEB1, SUPV3L1, ISY1-RAB43, IGSF23, OR2AP1, PGK2, PTPN13, RPL10A, AQP2, PTPN18, GTF3C1, KATNIP, CCZ1B, TGM1,
PINLYP, CCNG2, FCSK, KRTAP5-11, GLI3, LMAN2L, IFT43, MMRN2, FAM228B, SF3B6, KCNMB3, KCNN3, PRRT2, SARS2, TRAIP, MAGEB1, C1QTNF2, ST6GALNAC5, GTF2H2, RRAD, CDK5RAP2, PI16, NEUROD4, CEP44, EHD3,
ORC6, SLC30A8, SLC35G2, FAM156B, PSG2, CASP3, VWF, DCUN1D1, PRAF2, ELMO2, OTX1, HNRNPA1L3, DEFB106A, AKAP11, ASB9, PPCDC, CHEK2, FMO4, MAGEA2B, ZFYVE27, TACR1, IFNAR1, ZNF524, PCDHGA5, FOXJ1,
CDH13, JRKL, WAC, BCL2L2-PABPN1, TMED7-TICAM2, TUBA8, DUSP5, METTL6, HERC1, TMEM237, WDR26, TSPAN2, OR8I2, KIFAP3, ABCA9, MORN4, LECT2, EDC3, DIS3L, USP47, CSAG2, ABCG4, PRND, OR52H1, SAMD4B,
GMFG, SLC40A1, ACSS3, EFHC1, SYNDIG1L, PLEKHA3, PHF21A, STAC, NPEPPS, SNRPG, CCL15, VPREB3, MRRF, RBM18, HMGCS1, DTX3L, THEMIS, CDH17, IGFL1, SPRR2G, RAB40A, CYGB, ZMYM4, GZMA, OR4F15,
VANGL1, IFITM1, ATP1A4, VWA3A, IYD, COQ10B, MOG, ZNF692, H2BC12L, ELAPOR2, VTCN1, NECAB3, FASN, SPIB, OR8D4, ADGRA2, ZFPM2, NUAK2, TRIP10, CAP1, NINJ2, WDR45B, CZIB, GPATCH8, HOXB13,
NUBPL, SSH2, PCNX4, TRIM56, ZNF66, PBDC1, KCNU1, TFB1M, OR1N1, ZBTB48, TLDC2, HTN3, SLC35A5, OR7A17, MPDU1, TRPV3, CREB3L4, PPIL3, DEFB118, HRNR, GOLGA8J, TIMP3, PCNX1, RUMY3, BMP15,
BTBD9, SRGAP2C, EIPR1, RNASE7, SYNJ1, OR4K15, LHFPL2, PCDHGA3, CPE, FAM135A, TMEM45A, KATNAL2, CBLIF, CD163L1, SYN3, SPINT1, GFM2, NSA2, ARHGEF35, RRP9, LY6S-AS1, CLRN2, H2AP, SZT2, MED8,
LACRT, CYP4A11, CAPN10, IQSEC3, DEFB107B, ARIH1, CR1, OR5D18, IGSF11, LRP10, PCDHGA2, FAM8A1, BBS5, SCAP, MYH2, GDF15, LDLR, FPR2, IGSF8, TAFA4, SPINT4, RHCE, WDR73, AMOT, GBA2,
ATP5F1D, AGMO, WDR76, MFAP1, SCGN, CAPN1, NEB, INHA, IGSF21, PABPC5, BNIP2, ALDH1L2, WASHC4, ABCA13, ZNF614, DNAH1, PEDS1, ZFC3H1, GTF2H1, CD6, LAMB3, SLC5A1, PATE1, BCL11B, KRT13,
HAUS6, PFDN4, MAP2K5-DT, UBR4, CCDC169-SOHLH2, LELP1, PKD1L1, TM4SF5, TRIM13, PCM1, GP6, DET1, CMTM5, OR6N1, KRTAP17-1, CACNB2, SENP2, HUS1, INPP1, GPC5, SERPINA3, CSF2, SH2D1A, APOL2, IGSF10,
OR10G7, LHFPL3, OR52J3, CXCR6, CNTFR, ASB15, KLHL10, SPDYC, ANKRD49, MRE11, CABIN1, DDX41, TTLL10, FGA, NBR1, BRCA1, TFIP11, DNM1L, BNIP5, NR2C2AP, GDF3, MC2R, NUP107, NFILZ, BAIAP2L2,
TGM3, GLIPR1L1, SPATS1, SLC43A3, PADI3, NFIB, ZKSCAN5, SPX, SRSF10, NDUFB3, ST3GAL5, MCM8, EZH1, USP19, AOC1, ANTXR2, HERPUD2, HOXA4, MIS18A, CCDC39, PHOSPHO2, CFAP210, GAN, LNX1, HCAR3,
BRDT, DDX42, BFSP2, ZNF664, KLHL31, ITIH4, RTKN2, NEK2, FAM216B, OR3A3, EEF1B2, NDUFS1, CRNN, A4GNT, TNFRSF6B, POLR3B, SARS1, STPG3, AKAP1, PCP4L1, MYOZ1, SLC25A23, CFHR2, SPINDOC, OR5AS1,
SIRT6, ANKRD24, MARCHF5, PKMYT1, CFAP92, GNAT3, CTTNBP2NL, COPS2, AMBP, BBIP1, ZNF615, GAS2L2, RAG2, GLDN, TAF5, NUP153, CEP63, RAB30, GRIP2, COLQ, RACK1, LTC4S, MAPRE3, IQCF6, GZMK,
ADAR, SLC35G1, CCL20, CEP162, OR52K2, B3GNT3, PAICS, LDHC, SUSD6, XCL1, TPSG1, GLRA2, SPACA6, AHR, LAMB4, KIR3DL2, OR4K14, EXOSC7, TMF1, CARD6, MYRIP, CD200R1L, SEL1L, DEFB107A, MSANTD3-TMEFF1,
SLC25A16, KRT82, OR5A2, LYRM1, CPLX4, IGFL2, PNLIPRP2, RSPH9, DEFB114, RGPD1, SLITRK2, SLC4A8, HPGDS, COMMD3, PCBP3, CFAP97D1, SLC38A9, KCNAB1, OPN1MW3, USP44, OR4D10, DHX40, MUSK, KRTAP20-2, GRID2,
ADM5, POU6F2, SLC7A8, KRTAP3-2, ZNF689, HSPA14, MSANTD7, DEFB121, NFAT5, C4B, C4A, TNFRSF1A, NOX4, SULT1C4, TRAFD1, NDST4, SLC22A25, TMEM210, WDR19, EPHB3, SLC46A1, TRIB2, CCR7, ZNF354B, EBF3,
PPIAP39, KCTD14, CYP11B1, VOPP1, ENTHD1, GOLGA8T, GOLGA8N, GOLGA8H, MYBPC2, UBE2NL, LRRC42, WBP1L, STRA8, SLC7A7, TAGLN3, BANP, ACKR2, HIGD1A, FAM111A, MUC7, DPT, SDR39U1, CFAP157, RNF43, SSUH2,
CNTNAP3B, SGPL1, ATP6V1F, MEFV, LAX1, SLC38A8, FUT3, MAN2A1, OR4F3, PRSS23, EPOR, XG, BRIP1, PCDH15, ATAD3B, TAF11L9, TAF11L10, ETHE1, DEFB127, FDCSP, PMP22, GOLGA8Q, SULT1E1, GPR146, S1PR1,
CD164, NACA2, FBXO44, OR2D3, CCNYL1B, TMEM89, ZNF583, ATP1B3, VPS50, SELENOV, NXNL2, NPM3, TXK, OR4C11, FABP5, NBPF6, LY6K, SPATA18, SFTPA2, FAM241B, SLC45A1, PDZK1, IL2RG, RINT1, SLC16A3,
SGPP2, TEX38, CD40LG, LILRB1, MUC15, BEST4, CNPY1, MSS51, NPVF, RPS6KB1, TUBD1, DBI, CXXC1, SLC10A1, TGM6, NSG2, AKR1B10, IFNA8, HTR3E, MAP1LC3B2, ABI1, DPH2, ST3GAL4, PPM1E, BCL2,
CSF1, SLAMF9, TSSK2, HAPLN2, SNAP47, MFSD6, OR2F2, DNAI3, CES2, CIAO2B, OR5M8, OMD, ANKRD61, ZNF84, MEGF11, CLYBL, PLSCR3, TNFAIP6, HYI, AP4E1, MED7, CCDC83, BMAL1, ANKRD52, EMB,
OLR1, ABCF2, ERC2, EID2B, ZNF140, BSPH1, LDLRAD3, WDR74, MYO3A, FGR, SLC31A2, DONSON, SNX10, PITX2, HMGCR, OR1S1, SERPINB3, LTBP4, GPRIN3, GPR31, SMARCD2, SYT4, GUSB, ZNF418, PRH1,
TAS2R14, UTP20, HEPHL1, SSTR5, SMIM44, USP3, REEP3, JMJD1C, OR1A1, PLPPR2, NR3C1, SOHLH1, DOCK5, HEXB, HHLA2, VCPKMT, CLDN14, SPMIP1, ALOX12, STX12, TMEM231, CFAP20, INPP5B, PLCB1, PELI3,
CA12, CCL27, OR51I1, OR5K1, GBP5, KLHDC3, NCOA5, DEFB126, SUMO4, CCNJL, BCL6, ZNF517, HEPACAM2, OPA3, KRABD1, PCDH10, MOGAT3, SPIN4, WDR17, LCN10, OR1D2, ILF3, DNM1, KYAT1, EI24,
NAP1L3, NRXN1, SOWAHA, HOXC12, SIGLEC7, OR6B1, WNT5A, CIITA, BPHL, CYBRD1, TLE6, EMX1, HNRNPCL4, CENPS-CORT, RPL22, TAS2R8, ICOS, CST2, AIMP1, ST8SIA1, MSL3, USP48, SBK2, NCR3LG1, ROS1,
HCLS1, CCDC144A, ZNF174, C1S, WASF2, TBC1D3I, WBP2NL, BIVM-ERCC5, BIVM, POGLUT2, TFEC, BCAP31, POLR1F, MARCHF11, YTHDC1, NRBF2, CCNA1, KYNU, NEMP1, CD1C, GABARAPL2, GPR152, TMX4, USP28, SERPINA4,
SERPINA5, GGA2, ANKRD40CL, DPPA3, RPL17-C18orf32, TMEM252, FCRL4, NUDT19, EFCAB13, SLC5A9, ABHD5, PMEL, PIK3R6, OR11H6, GALNT14, XRN2, ECEL1, SCAF11, MSTN, TMEM45B, GDF9, ERI3, RAD17, TNK2, SLC22A14,
FKTN, DDX60, DNA2, MRPS30, RFX7, OR2AJ1, BAALC, AGBL3, DCC, HAL, APOA5, PLXNA4, ZNF107, GAS2L3, PTCHD3, ELOVL4, NDP, TREML4, GSTT2B, MYL1, NSD1, ACOT1, FABP9, FAM90A26, NENF,
NMUR2, CTNNA3, CD209, TMPRSS11E, F13B, OR2B6, SMAD3, MYOG, KTN1, MMACHC, RHNO1, CPA4, GATA1, SPINK5, HTR2B, KRT75, NCAM1, RNF182, HAMP, M6PR, OR1K1, TRIM61, APEX2, NAP1L4, SRRM2,
KRTAP21-2, ACLY, ODAD4, CSMD3, SCN2A, ERBIN, SERPINA9, MRTFB, MXRA5, MAP4K4, OR13G1, PGPEP1L, CAPZA2, CD177, NAIF1, SLC25A25, AQP12A, CCL11, BAIAP2, LIFR, SLC35E3, FAM107B, KCNC3, EMP1, IFNK,
ABCC11, FCRL3, DLC1, PLEKHG2, OR52N1, TAS2R38, ENKD1, KRTAP8-1, LAMTOR5, STON1-GTF2A1L, FAM240A, CHD7, TINAG, BMPR2, TMEM225B, HNF1B, CASP12, LYSMD2, TMOD2, P2RY10, TCERG1, DPYD, ADPGK, PANX3, FBXO34,
DIAPH1, DNAH12, GPX6, PDE6H, GPR75-ASB3, SPSB4, FAM25G, RMDN1, ANTXRL, TXNDC9, HSD11B1L, CER1, CYP4B1, ABCA12, MAP3K20, SNORC, ATP13A3, LCN1, ATP6V0D2, KLF10, GLRX5, FXYD6-FXYD2, PRR9, H2BC17, ANG,
RNASE4, LRRC8C, HFE, CD200R1, SULT1A2, NCF4, LOC112694756, OR6C75, GJA4, BOK, OR7D2, TXNDC8, AEBP2, KRTAP13-1, ZNF513, LRIG3, CNIH2, CORO2B, PRSS3, BTN3A1, SCN1A, NUTM2G, SLC3A2, MAGEC3, TMSB15C,
NLRP14, ZNF214, ALDH1L1, GCDH, PRPF39, MMS22L, RARA, MIS18BP1, TMPRSS11F, RECQL, ZNF727, ANAPC1, NAP1L5, DHRS2, BPIFB6, PCDHGA11, GALNT3, CDADC1, ATAD5, ZNF99, ZBTB47, OR6Q1, RSRC2, RPUSD3, SPRR4,
KLK4, ZNF302, SCGB2B2, WNK1, ERCC2, EMSY, GATM, AFG2B, MAGEA11, ZNF221, COL6A6, LYRM9, FSHB, UGDH, SLAMF1, STEEP1, NELL2, B9D2, ACCS, SCRN2, TSEN2, CAV3, ZNF385D, IGFN1, BOLA1,
SMC6, MAF, DEFB105A, BRCA2, NANOS2, DNAI1, SPON2, LMCD1, FBXL22, CHRNA2, PSMD12, ALG9, UGT2B15, PLIN2, HDGFL2, OR5M11, GLRX, GKN2, GJA10, POLR2J2, TRPM6, PDPK1, CAPN3, OR10A5, LGALS9C,
METTL18, TAF11L12, SLC27A6, MMP10, ZFAND3, OR10J5, SCRG1, VPS37B, ZNF577, SPNS2, INTS2, OR10H3, DHX15, CFAP299, PI15, NDUFC2-KCTD14, DUSP16, LCE5A, CDH19, F9, TNIP1, CPB1, POLR3E, SLC9C2, BTN3A3,
ARAF, TPGS1, BRPF3, RNF44, YES1, GOLGA6L1, TPRX1, RAB44, PLG, IFT172, CRTC1, LUC7L2, MGST2, SLC26A3, BYSL, SPANXN3, SPANXN2, NOTCH2, UBA6, IL17C, UGT1A10, DNAJC2, RFTN1, SLC45A2, ITGA2,
SMIM21, SLURP2, ABL1, ZNF621, TAAR1, ZNF585A, SLC25A52, RNASEH1, DOK3, ASXL3, CATSPER2, CDC73, RIGI, SPATA31G1, ID4, PLCH2, EPN3, HSPB7, CYP8B1, HYAL3, NAA80, DYTN, ZNF544, IPO9, TNK1,
ZDHHC22, DPRX, BTBD16, IFT70B, BRMS1L, CT47A7, CT47A4, CT47A3, CT47A2, CT47A1, CT47A9, CT47A8, CT47A6, CT47A5, CT47A12, CT47A11, CT47A10, OIP5, SLC2A5, SCYGR5, MAGEA2, APOC3, ZNF559, PDIA5, DYNLRB2,
SPANXA2, SPANXN5, SPANXD, NUDT6, AFG2A, OR56A4, YIPF6, GAGE12B, KRT80, NR4A1, ASB14, CCR5, OXT, TECR, CENPN, ATXN7, CLTC, IGSF9, ZNF300, SRSF1, GP9, IFT70A, CLEC20A, OR2T1, DMTN,
SMIM31, SMCP, HMSD, TECPR1, IPO13, SLC9A8, SPEF1, LSM12, NOXRED1, ADPRM, PARP10, CALHM6, STXBP5, NFU1, NDUFB7, MSH5, PNRC2, FARSB, SACK1A, STIM1, GTF3A, SLA2, FBLN1, SP5, SIRAL2,
LRRC74A, ANGEL1, DSPP, SBSN, EP300, FUT6, KNCN, ZMAT2, OR6K3, TNS2, ITGAV, ATP6V1E1, THY1, CARD14, TRIM64C, CDC45, GNB4, KIF5A, CTRC, CCNP, CDK18, ANKRD7, NCOA6, COX6C, SV2A,
HAAO, SYN1, CNTN1, ZNF14, CDC37, SPRR2B, TTC9, NEDD1, CD151, MTRFR, ZFP64, TYW2, SAA2-SAA4, FANCL, ERCC4, HOXA11, OR4A5, SRP72, PGGT1B, CHMP2B, KBTBD3, SMARCAL1, MPHOSPH10, MCEE, MAK16,
SERPINI2, BSX, RHAG, TRIM24, PIK3IP1, TRAPPC2, OFD1, ZNF217, HACD1, ASB7, FOXD1, BCL10, PIN4, NEU3, CMAS, KRT83, CSNK2A3, QNG1, MB, VCAM1, RXRA, WFIKKN2, TFAP2C, TNRC18, OR56B2,
COPB1, DEFB132, PARP15, MS4A4A, NDRG4, CD93, RHOBTB2, CUTA, ANKFN1, CNGA2, LTBP1, SLC25A20, PHF11, CBLL1, CXCL9, TANGO6, APBB1IP, TRIM21, VIPR1, PHF14, TVP23C-CDRT4, COMT, PYDC2, PTPRZ1, NPNT,
CDH6, GJA8, COL6A5, LYRM4, ANKFY1, ZNF622, PKLR, PLD3, PNPLA6, CCDC68, CCSER2, HUS1B, SIAH1, PRR16, PSRC1, FAM246C, FAM246B, TCEANC2, REPS1, PMAIP1, ANKRD22, HMX3, TPR, GUCA1C, GLB1L,
FASTKD1, FKBP11, MTNR1B, INO80E, ATOH7, MOV10, CXCL14, NUMB, FAM209A, RBM33, ELOA2, MEX3B, SRRT, SETDB2, CLDND2, C3AR1, ZNF708, PTPN22, BCAP29, PALS1, LYPD8, FLCN, SCGB2A1, ZNF484, HBG1,
VDAC2, GNB5, ACTG1, PCDHGB1, TRIM51, ASNS, RMP64, ESF1, LCE1C, DRAM2, ENTPD4, IL10RA, BCL2L15, CCDC32, GC, PEX19, CLCN4, BET1L, DBX1, NDUFAB1, TMEM244, CD3D, ZNF334, NIPAL4, PTPN12,
ODF2, REXO1, WRNIP1, ICAM4, SYNE1, CLEC12A, ZC3H8, OGFR, OR10P1, KRTAP19-4, ECM2, CYP2S1, ADPRS, MED12L, CTNNA2, DTNA, OS9, MTFR1, TSPAN4, NEIL3, TACO1, SNRPN, IQCJ-SCHIP1, ZNF850, RERG

Link: https://ncbi.nlm.nih.gov/gene/7761
